DNA transposition
Bos taurus, Gene Ontology annotations

A type of transposition in which a transposable element (transposon) is moved to another part of a genome, either by a cut-and-paste mechanism or a replicative mechanism.

Identifier: GO:0006313
Synonyms: Class II transposition; transposition, DNA-mediated
Parent terms: is a DNA recombination; is a transposition
Child terms with annotated genes: non-replicative DNA transposition (1)
Aspect: biological process
Evidence codes: IEA electronic annotation

Genes annotated directly (3):
- A0A3Q1M9V7: involved in, IEA
- GIN1 (gypsy retrotransposon integrase 1): involved in, IEA
- THAP9 (THAP domain containing 9): involved in, IEA

Further genes annotated to more specific terms (1):
PGBD5
